GO term: regulation of systemic arterial blood pressure by renin-angiotensin
Species: Gallus gallus
Database: Gene Ontology annotations
Description: The process in which renin-angiotensin modulates the force with which blood passes through the circulatory system.
Identifier: GO:0003081
Synonyms: blood pressure regulation by renin-angiotensin
Parent terms: is a regulation of systemic arterial blood pressure by hormone
Child terms with annotated genes: regulation of systemic arterial blood pressure by circulatory renin-angiotensin (9); maintenance of blood vessel diameter homeostasis by renin-angiotensin (4)
Aspect: biological process
Evidence codes: IEA electronic annotation

Genes annotated directly (2):
- ENPEP (glutamyl aminopeptidase): involved in, IEA
- AGT (angiotensinogen): involved in, IEA

Further genes annotated to more specific terms (10):
- SERPINF2 (serpin family F member 2)
- EDNRB (endothelin receptor type B)
- AGTR1 (angiotensin II receptor type 1)
- ATP6AP2 (ATPase H+ transporting accessory protein 2)
- PRCP (prolylcarboxypeptidase)
- PREP (prolyl endopeptidase)
- REN (renin)
- ACE (angiotensin I converting enzyme)
- AGTR2 (angiotensin II receptor type 2)
- ANPEP (alanyl aminopeptidase, membrane)
